GO term: lipid translocation
Species: Candida tropicalis MYA-3404
Database: Gene Ontology annotations
Description: The translocation, or flipping, of lipid molecules from one monolayer of a membrane bilayer to the opposite monolayer.
Identifier: GO:0034204
Synonyms: intramembrane lipid transfer
Parent terms: is a lipid transport; is a regulation of membrane lipid distribution
Child terms with annotated genes: phospholipid translocation (5); sphingolipid translocation (2)
Aspect: biological process
Evidence codes: IEA electronic annotation

Genes annotated directly (1):
- RTA2 (phospholipid-translocating ATPase): acts upstream of or within, IEA

Further genes annotated to more specific terms (5):
CTRG_05269, CTRG_00456, CTRG_02606, CTRG_00286, CTRG_02336
